Organism: Schizosaccharomyces pombe
Source: PomBase single-locus phenotype annotations

Genes whose perturbation gives this phenotype (113):
- aah3 (GPI-anchored glycosyl hydrolase family 13 protein): aah3delta (deletion, competitive growth assay) PMID:27558664
- ado1 (adenosine kinase): ado1delta (deletion, competitive growth assay) PMID:27558664
- arf6 (ADP-ribosylation factor-like protein Arf6): arf6delta (deletion, competitive growth assay) PMID:27558664
- arp42 (SWI/SNF and RSC complex subunit Arp42): arp42delta (deletion, competitive growth assay) PMID:27558664
- atp1 (F1F0 ATP synthase subunit alpha): atp1delta (deletion, competitive growth assay) PMID:27558664
- atp10 (F1-F0 ATPase assembly protein): atp10delta (deletion, competitive growth assay) PMID:27558664
- atp11 (F1-ATPase chaperone Atp11): atp11delta (deletion, competitive growth assay) PMID:27558664
- atp14 (F1-ATPase subunit H): atp14delta (deletion, competitive growth assay) PMID:27558664
- atp2 (F1F0 ATP synthase subunit beta): atp2delta (deletion, competitive growth assay) PMID:27558664
- bst1 (GPI inositol deacylase): bst1delta (deletion, competitive growth assay) PMID:27558664
- caa1 (aspartate aminotransferase): caa1delta (deletion, competitive growth assay) PMID:27558664
- ccq1 (shelterin complex HEAT repeat subunit Ccq1): ccq1delta (deletion, competitive growth assay) PMID:27558664
- ccs1 (superoxide dismutase Cu chaperone Ccs1): ccs1delta (deletion, competitive growth assay) PMID:27558664
- cem1 (3-oxoacyl-): cem1delta (deletion, competitive growth assay) PMID:27558664
- cit1 (citrate synthase Cit1): cit1delta (deletion, competitive growth assay) PMID:27558664
- ckb2 (CK2 family regulatory subunit protein): ckb2delta (deletion, competitive growth assay) PMID:27558664
- clg1 (cyclin Clg1): clg1delta (deletion, competitive growth assay) PMID:27558664
- cnt5 (centaurin Cnt5): cnt5-C1 (unknown, Not assayed or wild type, cell growth assay) PMID:19076239; cnt5delta (deletion, cell growth assay) PMID:19076239
- coq11 (ubiquinone biosynthesis protein Coq11): coq11delta (deletion, competitive growth assay) PMID:27558664
- coq12 (NADH-dependent flavin oxidoreductase): coq12delta (deletion, competitive growth assay) PMID:27558664
- coq3 (hexaprenyldihydroxybenzoate methyltransferase Coq3): coq3delta (deletion, competitive growth assay) PMID:27558664
- coq4 (ubiquinone biosynthesis protein Coq4): coq4delta (deletion, competitive growth assay) PMID:27558664
- coq5 (C-methytransferase): coq5delta (deletion, competitive growth assay) PMID:27558664
- coq7 (ubiquinone biosynthesis protein Coq7): coq7delta (deletion, competitive growth assay) PMID:27558664
- coq8 (protein kinase COQ8): coq8delta (deletion, competitive growth assay) PMID:27558664
- coq9 (ubiquinone biosynthesis protein Coq9): coq9delta (deletion, competitive growth assay) PMID:27558664
- cuf1 (Cu-sensing transcription factor Cuf1): cuf1delta (deletion, competitive growth assay) PMID:27558664
- cul3 (cullin 3): cul3delta (deletion, competitive growth assay) PMID:27558664
- cut8 (nuclear proteasome tethering factor Cut8): cut8delta (deletion, competitive growth assay) PMID:27558664
- cys11 (cysteine synthase): cys11delta (deletion, competitive growth assay) PMID:27558664
- cys2 (homoserine O-acetyltransferase): cys2delta (deletion, competitive growth assay) PMID:27558664
- dad5 (DASH complex subunit Dad5): dad5delta (deletion, competitive growth assay) PMID:27558664
- ddb1 (protein Ddb1): ddb1delta (deletion, competitive growth assay) PMID:27558664
- dps1 (decaprenyl diphosphate synthase subunit Dps1): dps1delta (deletion, competitive growth assay) PMID:27558664
- eca39 (branched chain amino acid aminotransferase Eca39): eca39delta (deletion, competitive growth assay) PMID:27558664
- elp4 (elongator complex subunit Elp4): elp4delta (deletion, competitive growth assay) PMID:27558664
- erg4 (C-24(28) sterol reductase Erg4): erg4delta (deletion, competitive growth assay) PMID:27558664
- gcs2 (glutamate-cysteine ligase regulatory subunit Gcs2): gcs2delta (deletion, competitive growth assay) PMID:27558664
- gsa1 (glutathione synthetase large and small subunit Gsa1): gsa1delta (deletion, competitive growth assay) PMID:27558664
- hem25 (glycine transporter Hem25): hem25delta (deletion, competitive growth assay) PMID:27558664
- hmt1 (vacuolar phytochelatin and glutathione S-conjugate ABC family transmembrane transporter Hmt1): hmt1-W239->STOP (partial_amino_acid_deletion, Not assayed or wild type, cell growth assay) PMID:19054771
- hmt2 (sulfide-quinone oxidoreductase): hmt2delta (deletion, competitive growth assay) PMID:27558664
- hot15 (protein TIM chaperone): hot15delta (deletion, competitive growth assay) PMID:27558664
- hrp1 (CENP-A chaperone, CHD family Hrp1): hrp1delta (deletion, competitive growth assay) PMID:27558664
- hua1 (protein hua1): hua1delta (deletion, competitive growth assay) PMID:27558664
- hus5 (small ubiquitin-like modifier-conjugating enzyme Hus5): hus5delta (deletion, competitive growth assay) PMID:27558664
- ilv1 (acetolactate synthase catalytic subunit): ilv1delta (deletion, competitive growth assay) PMID:27558664
- kgd1 (alpha-ketoglutarate dehydrogenase): kgd1delta (deletion, competitive growth assay) PMID:27558664
- lam2 (guanyl-nucleotide exchange factor Lam2): lam2delta (deletion, competitive growth assay) PMID:27558664
- mdh1 (malate dehydrogenase): mdh1delta (deletion, competitive growth assay) PMID:27558664
- mef2 (mitochondrial translation elongation factor G): gfm2delta (deletion, competitive growth assay) PMID:27558664
- met1 (uroporphyrin methyltransferase): met1delta (deletion, competitive growth assay) PMID:27558664
- met14 (adenylyl-sulfate kinase): met14delta (deletion, competitive growth assay) PMID:27558664
- met16 (phosphoadenylyl-sulfate reductase (thioredoxin)): met16delta (deletion, competitive growth assay) PMID:27558664
- met8 (siroheme synthase): met8delta (deletion, competitive growth assay) PMID:27558664
- meu29 (protein meu29): meu29delta (deletion, competitive growth assay) PMID:27558664
- mmp2 (endopeptidase catalytic subunit): mmp2delta (deletion, competitive growth assay) PMID:27558664
- mms19 (TFIIH regulator Mms19): mms19delta (deletion, competitive growth assay) PMID:27558664
- mpc2 (pyruvate transmembrane transporter Mpc2): mpc2delta (deletion, competitive growth assay) PMID:27558664
- mrpl1 (mitochondrial 54S ribosomal protein uL1m): mrpl1delta (deletion, competitive growth assay) PMID:27558664
- mss116 (ATP-dependent RNA helicase Mss116): mss116delta (deletion, competitive growth assay) PMID:27558664
- nat2 (N alpha-acetylation related protein Nat2): nat2delta (deletion, competitive growth assay) PMID:27558664
- nde1 (NADH dehydrogenase): nde1delta (deletion, competitive growth assay) PMID:27558664
- nst1 (protein nst1): nst1delta (deletion, competitive growth assay) PMID:27558664
- osh41 (oxysterol binding protein): osh41delta (deletion, competitive growth assay) PMID:27558664
- pap1 (DNA-binding transcription factor, oxidative stress-responsive Pap1/Caf3): pap1delta (deletion, cell growth assay) PMID:9585505
- pas4 (peroxin pas4): pas4delta (deletion, competitive growth assay) PMID:27558664
- pcs2 (phytochelatin synthetase): pcs2delta (deletion, competitive growth assay) PMID:27558664; pcs2delta (deletion, cell growth assay) PMID:10368185; pcs2delta (deletion, cell growth assay) PMID:19001374
- pex1 (AAA family ATPase Pex1): pex1delta (deletion, competitive growth assay) PMID:27558664
- pex12 (ubiquitin-protein ligase E3): pex12delta (deletion, competitive growth assay) PMID:27558664
- pex13 (peroxin 13): pex13delta (deletion, competitive growth assay) PMID:27558664
- pex19 (protein Pex19): pex19delta (deletion, competitive growth assay) PMID:27558664
- pex3 (peroxin-3 peroxisome import protein): pex3delta (deletion, competitive growth assay) PMID:27558664
- pex5 (peroxisomal targeting signal receptor Pex5): pex5delta (deletion, competitive growth assay) PMID:27558664
- pex6 (peroxin-6): pex6delta (deletion, competitive growth assay) PMID:27558664
- pfd1 (prefoldin subunit 1): pfd1delta (deletion, competitive growth assay) PMID:27558664
- pfd2 (prefoldin subunit 2): pfd2delta (deletion, competitive growth assay) PMID:27558664
- pfd3 (prefoldin subunit Pfd3): pfd3delta (deletion, competitive growth assay) PMID:27558664
- pfd4 (prefoldin subunit 4): pfd4delta (deletion, competitive growth assay) PMID:27558664
- pfd5 (prefoldin subunit 5): pfd5delta (deletion, competitive growth assay) PMID:27558664
- pfd6 (prefoldin subunit 6): pfd6delta (deletion, competitive growth assay) PMID:27558664
- php5 (CCAAT-binding factor complex histone fold subunit Php5): php5delta (deletion, competitive growth assay) PMID:27558664
- pmk1 (MAP kinase Pmk1): pmk1delta (deletion, competitive growth assay) PMID:27558664
- pos5 (NADH kinase Pos5): pos5delta (deletion, competitive growth assay) PMID:27558664
- ppr6 (PPR-repeat protein ppr6): ppr6delta (deletion, competitive growth assay) PMID:27558664
- ppr7 (PPR repeat-containing protein Ppr7): ppr7delta (deletion, competitive growth assay) PMID:27558664
- qcr9 (ubiquinol--cytochrome-c reductase subunit 9): qcr9delta (deletion, competitive growth assay) PMID:27558664
- ras1 (GTPase Ras1): ras1delta (deletion, competitive growth assay) PMID:27558664
- rnf170 (ubiquitin-protein ligase E3): rnf170delta (deletion, competitive growth assay) PMID:27558664
- rsc4 (RSC complex bromodomain subunit Rsc4): rsc4delta (deletion, competitive growth assay) PMID:27558664
- scd2 (Cdc42 GTPase complex scaffold subunit Scd2): scd2delta (deletion, competitive growth assay) PMID:27558664
- sea3 (SEA complex subunit Sea3): sea3delta (deletion, competitive growth assay) PMID:27558664
- sgf11 (SAGA complex deubiquitinating submodule subunit Sgf11): sgf11delta (deletion, competitive growth assay) PMID:27558664
- shr3 (chaperone protein Shr3): shr3delta (deletion, competitive growth assay) PMID:27558664
- sno1 (glutamine aminotransferase subunit): sno1delta (deletion, competitive growth assay) PMID:27558664
- snz1 (pyridoxal 5'-phosphate synthase (glutamine hydrolyzing)): snz1delta (deletion, competitive growth assay) PMID:27558664
- sod2 (manganese superoxide dismutase): sod2delta (deletion, competitive growth assay) PMID:27558664
- SPOM_SPAC227.17C (uncharacterized protein): rea1delta (deletion, competitive growth assay) PMID:27558664
- SPOM_SPAC23C4.09C (chaperonin-containing T-complex associated protein): SPAC23C4.09cdelta (deletion, competitive growth assay) PMID:27558664
- SPOM_SPAC9.02C (polyamine N-acetyltransferase): SPAC9.02cdelta (deletion, competitive growth assay) PMID:27558664
- SPOM_SPBC1861.05 (carbohydrate kinase): SPBC1861.05delta (deletion, competitive growth assay) PMID:27558664
- SPOM_SPBC1A4.04 (uncharacterized protein): SPBC1A4.04delta (deletion, competitive growth assay) PMID:27558664
- SPOM_SPBC365.16 (uncharacterized protein): SPBC365.16delta (deletion, competitive growth assay) PMID:27558664
- spt20 (SAGA complex subunit Spt20): spt20delta (deletion, competitive growth assay) PMID:27558664
- spt8 (SAGA complex subunit Spt8): spt8delta (deletion, competitive growth assay) PMID:27558664
- ste20 (target of rapamycin complex 2 subunit ste20): ste20delta (deletion, competitive growth assay) PMID:27558664
- sty1 (mitogen-activated protein kinase Sty1): sty1delta (deletion, competitive growth assay) PMID:27558664; sty1delta (deletion, cell growth assay) PMID:9585505; sty1-A2 (unknown, Not assayed or wild type, cell growth assay) PMID:19076239
- sua1 (sulfate adenylyltransferase): sua1delta (deletion, competitive growth assay) PMID:27558664
- syt22 (guanyl-nucleotide exchange factor): syt22delta (deletion, competitive growth assay) PMID:27558664
- tom7 (mitochondrial TOM complex subunit Tom7): tom7delta (deletion, competitive growth assay) PMID:27558664
- tom70 (TOM complex subunit Tom70): tom70delta (deletion, competitive growth assay) PMID:27558664
- trx2 (thioredoxin Trx2): trx2delta (deletion, competitive growth assay) PMID:27558664
- vts1 (RNA hairpin-binding protein): vts1delta (deletion, competitive growth assay) PMID:27558664

Further genes annotated to more specific terms (5):
- hsf1 (DNA-binding transcription factor Hsf1)
- mcs4 (response regulator Mcs4)
- vgl1 (vigilin)
- wis1 (mitogen-activated protein kinase kinase Wis1)
- zip1 (DNA-binding transcription factor Zip1)

Phenotype: sensitive to arsenic
A phenotype observed in the vegetative growth phase of the life cycle in which cells show increased sensitivity to an arsenic-containing substance. Cells stop growing (and may die) at a concentration of arsenic that allows wild type cells to grow.
Identifier: FYPO:0000093
Synonyms: hypersensitive to arsenic; sensitive to arsenic during vegetative growth; sensitive to arsenic molecular entity; sensitive to arsenic-containing substance
Parent terms: is a increased sensitivity to chemical during vegetative growth
Child terms with annotated genes: sensitive to arsenate (2); sensitive to arsenite (6)
